# adrenergic receptor activity (GO:0004935)

Organism: Caenorhabditis elegans
Source: WormEnrichr library Coexpression Predicted GO Molecular Function 2018
Set type: genes predicted for the term from their co-expression with genes already linked to it

Genes (200):
scd-2, sta-1, mps-1, dyn-1, lgc-46, unc-14, hif-1, plc-1, ubc-17, dop-3, arrd-17, cka-2, mgl-3, klu-2, unc-43, npr-18, aat-5, tax-6, mec-17, snt-7, gar-2, snt-3, unc-47, unc-73, camt-1,
npr-3, pcdr-1, trp-1, irk-1, acr-19, T08G11.3, lgc-38, kvs-1, npr-28, egl-21, mec-10, lron-14, flp-18, amt-3, flp-1, snt-4, pdfr-1, klp-4, slo-1, rab-37, unc-58, daf-38, shl-1, cdkl-1, npr-27,
pag-3, dop-6, tbc-18, shk-1, ckk-1, flp-7, kcnl-4, kcnl-1, ida-1, npr-16, twk-43, unc-2, aex-3, syd-1, mec-7, egl-47, tmc-1, kcc-2, egl-36, glc-4, lgc-39, cest-19, F43C9.2, C09G1.4, daf-7,
ser-2, deg-3, kcnl-3, aex-6, kcnl-2, cho-1, M03C11.1, trp-2, unc-25, unc-86, lgc-56, gar-1, irk-3, lgc-4, unc-8, nac-3, sbt-1, ubc-21, tbc-16, inx-1, glr-3, F10E7.9, che-7, cha-1, tpa-1,
dgk-1, cpna-4, tom-1, ptp-3, egl-23, cal-4, mec-2, dop-1, pde-4, ser-3, tyra-2, mec-1, mec-4, unc-77, lgc-50, lgc-58, kvs-3, gpa-7, marc-5, dop-5, gbb-2, seb-3, dat-1, unc-103, gpa-3,
lgc-41, saeg-1, avr-14, glr-1, ser-7, nhr-6, ccb-1, egl-2, gpa-14, abts-3, unc-80, sad-1, snt-5, unc-36, capa-1, daf-37, tig-2, slo-2, gpa-2, shw-1, cat-1, nmr-1, unc-7, mod-1, kvs-2,
tyra-3, twk-29, trk-1, egl-3, gpcp-1, acr-12, jnk-1, tba-5, tag-180, unc-13, unc-10, rab-3, flp-9, ckr-2, klp-13, pitp-1, gnrr-4, npr-1, dop-2, acc-4, unc-18, ptl-1, cpna-5, cmk-1, clip-1,
glc-3, gbb-1, H10E21.5, F21D12.3, tbc-8, unc-104, mec-3, twnk-1, pde-1, cca-1, glr-5, lgc-30, eat-4, ncx-4, unc-9, klu-1, exp-2, twk-17, npr-4, ser-4, lim-4, sulp-1, lgc-57, snt-1, acr-2
